# GOBP_GLYCEROLIPID_METABOLIC_PROCESS

Organism: Mus musculus
Source: MSigDB 2026.2.Mm, GO biological process

glycerolipid metabolic process

Members (400):
Srebf1, Pnpla8, Pi4k2b, Synj2, Faah, Lpin2, Mboat2, Fitm2, Napepld, Ddhd2, Cpt1a, Etnk1, Uvrag, Pla2g4a, Tbl1xr1, Fgf21, Dgki, Mfsd2a, Serac1, Pgap3, Dgkk, Tamm41, C3, Abhd12b, Prdx6,
Gusb, Nkx2-3, Ip6k2, Mtmr6, Lpcat1, Inpp5j, Pitpnm1, Apob, Apoa1, Dagla, Impa1, Plin5, Dgat1, Ptpmt1, Gdpd2, Lcat, Mtmr7, Pigq, Ip6k3, Lpcat4, Sik1, Pik3r1, Inpp5f, Pip4k2a, Dnajc19,
Lclat1, Pigw, Cln3, Dgkg, Dgat2, Inpp5k, Pla2g4d, Pik3cd, Crls1, Piga, Serinc5, Slc27a1, Pik3cg, Lpin3, Far1, Pik3r4, Lypla2, Cdipt, Pigv, Bpnt1, Mtmr9, Plch2, Pld1, Fabp2, Ces1g,
Pgap2, Mppe1, Becn1, Pdgfb, Abhd16a, Lmf1, Vac14, Gpx1, Pla2g2c, Mogat2, Hycc1, Cnep1r1, Lipe, Lipg, Ipmk, Pikfyve, Acsl6, Fabp1, Ddhd1, Gal3st1, Dgkh, Agpat3, Pnliprp1, Pitpnc1, Pnpla5,
Sh3glb1, Mtmr3, Etnk2, Inpp5e, Liph, Pyurf, Enpp2, Pigm, Pi4kb, Acp6, Gpld1, Mttp, Htr2c, Pigo, Pigyl, Gpaa1, Mtmr1, Ces1d, Apoc3, Agk, Htr2a, Chka, Pi4k2a, Pcyt1b, Tcf7l2,
Gk5, Avil, Pank2, Pigt, Pip4k2b, Pip5k1c, Acsl4, Lrat, Pigp, Abhd5, Pla2g4c, Prkaa1, Fabp3, G6pc1, Pik3r5, Sorl1, Rab38, Sel1l, Acsl5, Scarb1, Abhd4, Apof, Pla2g2d, Pip5k1a, Nr1h2,
Pla2g3, Gdpd1, Abhd12, Serinc1, Plcl1, Cept1, Pigg, Pla2g4b, Pip4k2c, Fabp5, Inppl1, Abhd16b, Pigl, Alox15, Pgap4, Scp2, Gpr82, Agpat4, Smg1, Plcb3, Kat5, Esr1, Galr2, Lpl, Cyp2e1,
Pik3cb, Plcg1, Fig4, Dgkq, Apol6, Tmem68, Acsl1, Pi4ka, Pip5kl1, Lpcat2, Gnpat, Itpkb, Pik3c3, Dpm2, Thrb, Pla2g15, Cds1, Pla2g7, Pcsk9, Ocrl, Hycc2, Acsl3, Daglb, Dgka, Ube3c,
Hdhd5, Pla2g2e, Sirt1, Pgs1, Pigk, Pign, Cds2, Pcyt2, Pigf, Lipi, Ajuba, Plpp1, Gk2, Atg14, Itpka, Mir423, Tafazzin, Gpd1, Chkb, Pik3c2g, Agpat1, Oc90, Plb1, Pgp, Apoe,
Ccnc, Htr2b, Abca3, Mtm1, Serpina12, Pla2g6, Agap2, Impa2, Grpel2, Tmem150a, Atm, Slc22a4, Dbi, Dgkb, Slc30a5, Rgn, Dgkz, Selenoi, Pcyt1a, Hadha, Pla2g4e, Sacm1l, Naaa, Pemt, Pigx,
Plin1, Pigu, Scd1, Tmx1, Gpam, Pnpla2, Prkaca, Abhd3, Dgkd, Agpat2, Agpat5, Pla2g5, Plcb2, Gpr146, Plcd1, Gpat2, Lpcat3, Apoa5, Mecp2, Ptdss1, Bpnt2, Fgf7, Plce1, Etnppl, Chpt1,
Abhd6, Cps1, Chrm5, Gpcpd1, Pdgfa, Plcl2, Pip5k1b, Pisd, Pla2g10, Apoh, Gk, Nr1h3, Dgke, Slc37a4, Cidec, Mboat1, Arv1, Pip4p2, Pigs, Pigh, Apoa2, Angptl3, Ttc7b, Cat, Cav3,
Spata18, Cideb, Apoc2, Pla2g2f, Zranb1, Bscl2, Pnliprp2, Plcd4, Inpp4b, Lpgat1, Plaat5, Cwh43, Plaat1, Mgll, Plaat3, Insig2, Plcg2, Efr3b, Inpp5d, Inpp5b, Dgat2l6, Pnpla3, Mtmr2, Agmo, Pak4,
Apoc1, Plcb1, Phb2, Plch1, Itpkc, Pgap1, Pnlip, Nr1h4, Inpp1, Sh3yl1, Inpp5a, Mogat1, Prdx6b, Pnpla1, Pigz, Ldlr, Plscr1, Pik3c2a, Blvra, Il6st, Lpin1, Cav1, Fabp4, Cdk8, Synj1,
Slc27a5, Pnpla6, Gnb3, Prkaa2, Gpihbp1, Pik3c2b, Apobec1, Serinc2, Stard7, Capn2, Apobr, Pten, Dhrs7b, Ptdss2, Pigc, Mboat7, Pik3ca, Aadac, Lipa, Smpd4, Pnpla7, Mtmr4, Dpm1, Thrsp, Ip6k1,
Apoa4, Inpp4a, Pla2g4f, Abhd2, Awat2, Tnfaip8l3, Gdpd3, Ppp1ca, Ptprq, Lipc, Pitpnm2, Ctdnep1, Cd36, Pla2g1b, Gpat4, Pon1, Tnxb, Ptpn11, Ttc7, Pigb, Insig1, Abhd8, Pip4p1, Gpat3, Pld2

Exact source: GO:0046486
